# regulation of inflammatory response

Organism: Bos taurus
Source: Gene Ontology annotations
Aspect: biological process
Evidence codes: IBA biological aspect of ancestor; IDA direct assay; IEA electronic annotation; ISS sequence or structural similarity

Any process that modulates the frequency, rate or extent of the inflammatory response, the immediate defensive reaction (by vertebrate tissue) to infection or injury caused by chemical or physical agents.

Genes annotated directly (9):
- UFL1 (UFM1 specific ligase 1): involved in, IDA PMID:30881595
- AHSG (alpha 2-HS glycoprotein): involved in, IEA; ISS; IBA
- BCL6 (BCL6 transcription repressor): involved in, IBA; ISS PMID:9110977
- GGT1 (gamma-glutamyltransferase 1): involved in, IBA; IEA
- FBXL2 (F-box and leucine rich repeat protein 2): involved in, ISS; IEA
- SPATA2 (spermatogenesis associated 2): involved in, IBA; IEA
- ANXA1 (annexin A1): involved in, IEA; ISS
- PARK7 (Parkinsonism associated deglycase): involved in, ISS; IEA
- SBNO2 (strawberry notch homolog 2): involved in, IBA; IEA

Genes annotated directly: involved in, IBA (10):
- CASP1 (caspase 1)
- GRN (granulin precursor)
- IL1R1 (interleukin 1 receptor type 1)
- NLRP12 (NLR family pyrin domain containing 12)
- NLRP13 (NLR family pyrin domain containing 13)
- NLRP3 (NLR family pyrin domain containing 3)
- NLRP5 (NLR family pyrin domain containing 5)
- NLRP7 (NLR family pyrin domain containing 7)
- NLRP8 (NLR family pyrin domain containing 8)
- NLRP9 (NLR family pyrin domain containing 9)

Genes annotated directly: involved in, IEA (21):
FEM1A, JAK2, BST1, TLR9, NOD2, SEMA7A, AREL1, PYCARD, RELA, ALOX5, DAGLB, MEFV, LACC1, LETMD1, PBX2, AGER, AKNA, NLRP1, SHPK, PSMA6, ADAMTS12

Genes annotated directly: involved in, ISS (6):
ALOX15 ARMH4 CASP4 CYLD PTGES SETD6

Further genes annotated to more specific terms (134):
ABCC1, ACOD1, ADIPOQ, APOA1, APOE, C1QTNF3, CALHM2, CAMK2N1, CASP3, CCL3, CCL5, CCN4, CD47, CD69, CD81, CDH5, CEBPA, CEBPB, CLOCK, CSN2, CXCL17, DAGLA, DEFB114, DNASE1, DNASE1L3,
ELF4, ENPP3, ETS1, EXTL3, F12, F1MGU6, FABP4, FAM76B, FNDC4, FUT7, FXR1, GATA3, GBA1, GHRL, GPER1, GPR31, GPR4, GPS2, GSDMD, GZMK, HYAL2, IFI35, IFNG, IGF1, IL10,
IL10RA, IL13, IL17A, IL17RA, IL18, IL1B, IL22, IL22RA1, IL33R, IL4, IL6, LBP, LDLR, LOC516008, LPCAT3, LRFN5, LRP1, MACIR, MAP3K8, MAPK13, MAPK3, MMP8, NAPEPLD, NFATC1, NFKBIZ,
NKG7, NLRC3, NMI, NR1D1, NR1H2, NR1H3, NR1H4, NR4A3, OSM, OTULIN, PDE2A, PLA2G3, PLCG2, PPP1R13L, PRKCD, PRMT2IP, PROC, PSMA1, PTGER4, PTGIS, PTGS2, RB1, RIPK1, S100A8, S100A9,
SETD4, SHARPIN, SMAD3, SNCA, SOCS5, STAT3, STAT5A, STAT5B, SYK, TGFB1, TIPE2, TLR3, TLR6, TLR7, TMSB4, TNF, TNFAIP3, TNFRSF11A, TNFRSF1A, TNFSF11, TRADD, TRAF2, TREM2, TRIM65, TTC1,
TYRO3, UACA, UBAC2, VAMP8, VPS35, WNT5A, ZDHHC5, ZDHHC9, ZP3

Identifier: GO:0050727
Parent terms: is a regulation of defense response; is a regulation of response to external stimulus
Regulates: regulates inflammatory response
Child terms with annotated genes: regulation of acute inflammatory response (11); regulation of chronic inflammatory response (1); regulation of inflammatory response to antigenic stimulus (5); negative regulation of inflammatory response (69); positive regulation of inflammatory response (77); regulation of respiratory burst involved in inflammatory response (2); regulation of inflammatory response to wounding (5); regulation of neuroinflammatory response (15); regulation of histamine secretion by mast cell (2)
